BGJ398
Homo sapiens, KEA3, KinomeScan library

Content: kinases bound by a drug in KINOMEscan assays

Kinases bound (44):
- ABL1 (ABL proto-oncogene 1, non-receptor tyrosine kinase)
- BLK (BLK proto-oncogene, Src family tyrosine kinase)
- CAMK1D (calcium/calmodulin dependent protein kinase ID)
- CDK4 (cyclin dependent kinase 4)
- CDKL2 (cyclin dependent kinase like 2)
- CSF1R (colony stimulating factor 1 receptor)
- DDR1 (discoidin domain receptor tyrosine kinase 1)
- DDR2 (discoidin domain receptor tyrosine kinase 2)
- EIF2AK4 (eukaryotic translation initiation factor 2 alpha kinase 4)
- FGFR1 (fibroblast growth factor receptor 1)
- FGFR2 (fibroblast growth factor receptor 2)
- FGFR3 (fibroblast growth factor receptor 3)
- FGFR4 (fibroblast growth factor receptor 4)
- FLT3 (fms related receptor tyrosine kinase 3)
- FLT4 (fms related receptor tyrosine kinase 4)
- GAK (cyclin G associated kinase)
- GRK1 (G protein-coupled receptor kinase 1)
- HASP
- HCK (HCK proto-oncogene, Src family tyrosine kinase)
- JAK3 (Janus kinase 3)
- KIT (KIT proto-oncogene, receptor tyrosine kinase)
- LCK (LCK proto-oncogene, Src family tyrosine kinase)
- LYN (LYN proto-oncogene, Src family tyrosine kinase)
- M3K12
- M3K2
- MAP3K3 (mitogen-activated protein kinase kinase kinase 3)
- MAP3K4 (mitogen-activated protein kinase kinase kinase 4)
- MAP4K5 (mitogen-activated protein kinase kinase kinase kinase 5)
- MAPK7 (mitogen-activated protein kinase 7)
- NEK2 (NIMA related kinase 2)
- PGFRB
- PIK3C2B (phosphatidylinositol-4-phosphate 3-kinase catalytic subunit type 2 beta)
- RPS6KA4 (ribosomal protein S6 kinase A4)
- RPS6KA5 (ribosomal protein S6 kinase A5)
- STK10 (serine/threonine kinase 10)
- STK38L (serine/threonine kinase 38 like)
- TAOK1 (TAO kinase 1)
- TAOK2 (TAO kinase 2)
- TAOK3 (TAO kinase 3)
- TEK (TEK receptor tyrosine kinase)
- TIE1 (tyrosine kinase with immunoglobulin like and EGF like domains 1)
- TNIK (TRAF2 and NCK interacting kinase)
- VGFR1
- VGFR2
